Organism: Mus musculus
Source: Gene Ontology annotations (part 1 of 2)
Aspect: biological process
Evidence codes: EXP inferred from experiment; IBA biological aspect of ancestor; IDA direct assay; IEA electronic annotation; IEP expression pattern; IGI genetic interaction; IMP mutant phenotype; ISO sequence orthology; ISS sequence or structural similarity; NAS non-traceable author statement; TAS traceable author statement

Genes annotated directly (435):
- Paip2: acts upstream of or within, IMP PMID:20739757
- Zfy2: acts upstream of or within, IDA PMID:26719889; IDA PMID:27742779
- Zglp1: acts upstream of or within, IMP PMID:16982049 | involved in, IMP PMID:32054698; IBA
- Gal3st1: acts upstream of or within, IMP PMID:11917099
- Spata32: involved in, IEA; IBA
- Rln1: involved in, IMP PMID:12861045
- Ythdc1 (YTH domain containing 1): acts upstream of or within, IMP (occurs in spermatogonium) PMID:29799838
- Scmh1: acts upstream of or within, IGI with Phc2 PMID:17215307; IMP PMID:17215307
- Mir449a: acts upstream of or within, IGI with Mir34b PMID:24982181; IGI with Mir34c PMID:24982181; IGI with Mir449c PMID:24982181; IGI with Mir449b PMID:24982181
- Zc3h14: involved in, IMP PMID:39461343
- Mycbpap: involved in, IMP PMID:39704931; ISS
- Rpl24 (ribosomal protein L24): involved in, NAS PMID:36517592
- Usp42: involved in, TAS PMID:16904385
- Rpl7: involved in, NAS PMID:36517592
- Rec114: involved in, IDA PMID:30569039
- Ubr2: acts upstream of or within, IMP PMID:14585983 | involved in, IMP PMID:28708824
- Axdnd1: acts upstream of or within, IMP PMID:38997255; IMP (occurs in sperm flagellum) PMID:38997255 | involved in, IMP PMID:34759295; IMP PMID:35386379
- Sun5: acts upstream of or within, IMP PMID:34389728 | involved in, ISS
- Lgr4: involved in, IMP PMID:23393138
- Tnp2: acts upstream of or within, IMP PMID:11385107 | involved in, IEA; IBA
- Pmfbp1: acts upstream of or within, IMP PMID:30298696; IMP PMID:34389728 | involved in, IMP PMID:30032984; IBA; IEA; ISO
- Bltp1: involved in, NAS PMID:16545529
- Nicol1: involved in, IMP PMID:37095084; IBA
- Tesk2: involved in, ISS; IEA
- Hmga1: acts upstream of or within, IMP PMID:12874803
- Eif4g3: acts upstream of or within, IMP PMID:20430745
- Ace: acts upstream of or within, IMP PMID:17135368
- Ap3b1: acts upstream of or within, IMP PMID:30786955
- Insl6: acts upstream of or within, IMP PMID:19520787
- Drc7: involved in, IMP PMID:31961863
- Scaper: acts upstream of or within, IMP (occurs in testis) PMID:32510560; IMP (occurs in seminiferous tubule) PMID:32510560
- Smad4: acts upstream of or within, IMP PMID:24739304
- Dnaaf3: acts upstream of or within, IMP PMID:39289782
- Mamld1: acts upstream of or within, IMP PMID:28629181
- Ak7: acts upstream of or within, IMP (occurs in epididymis) PMID:18776131; IMP (occurs in seminiferous tubule) PMID:18776131
- Tdrd6: involved in, IMP PMID:19345099; ISS; IBA
- Cylc1: acts upstream of or within, IMP PMID:38013430 | involved in, IMP PMID:38573307; ISO
- Cfap52: acts upstream of or within, IMP PMID:37236356
- Racgap1: involved in, ISS; IEA
- Tdrd9 (tudor domain containing 9): involved in, IMP PMID:20059948; IMP PMID:28633017; IEA; ISO
- Adig: involved in, IEP PMID:14581517
- Atrx: acts upstream of or within, IMP PMID:21427128
- Fkbp6: involved in, IMP PMID:12764197; IMP PMID:22902560; IBA; ISO; 1 more
- Shcbp1l: involved in, IMP PMID:24557841; IBA
- Csnk2a2: acts upstream of or within, IMP PMID:10471512; IMP PMID:12950107
- Adgb: involved in, IMP PMID:35700329
- Cul4a: acts upstream of or within, ISO | involved in, IEA; ISO
- Yy1: involved in, IMP PMID:19786570
- Nanos3 (nanos C2HC-type zinc finger 3): acts upstream of or within, IMP (occurs in gonad) PMID:12947200 | involved in, IDA PMID:18089289
- Herpud2: involved in, IEP PMID:14581517
- Spag6l: acts upstream of or within, IMP PMID:31146259
- Herc4: involved in, IMP PMID:17967448
- Limk2: acts upstream of or within, IMP PMID:11784110 | involved in, IEA
- Klc3: involved in, IMP PMID:22561200
- Hormad1: involved in, IMP PMID:21079677; IMP PMID:21478856
- Tug1: acts upstream of or within, IMP PMID:32894169
- Spata25: involved in, IEP PMID:19240080; IBA; IEA
- Herc2: acts upstream of or within, IMP PMID:5565073
- Rpl4: involved in, NAS PMID:36517592
- Spata6: involved in, IMP PMID:25605924; IEA; IBA
- Dzip1: involved in, ISS; IEA; ISO
- Celf3: acts upstream of or within, IMP (occurs in testis) PMID:17393433
- Lhcgr: acts upstream of or within, IMP PMID:11145748
- Pgm3: acts upstream of or within, IMP PMID:17548465
- Kctd19: acts upstream of or within, IMP PMID:37485353
- Kdm2b (lysine (K)-specific demethylase 2B): involved in, IMP PMID:21220025
- Meioc: involved in, IMP PMID:26742488
- Catsperz: involved in, IMP PMID:28226241; NAS PMID:34225353
- Ccdc188: acts upstream of or within, IMP PMID:39292630
- Syce3: involved in, IMP PMID:21637789; IEA
- Usp26: involved in, ISS; ISO
- Sox9: acts upstream of or within, IGI with Sox8 PMID:19124014
- Sycp1: acts upstream of or within, IGI with Sycp3 PMID:22164254
- Ing2: involved in, IMP PMID:21124965
- Ift25: involved in, IMP PMID:28430876; IBA
- Axl: acts upstream of or within, IGI with Tyro3 (occurs in seminiferous tubule) PMID:10227296; IGI with Mertk (occurs in seminiferous tubule) PMID:10227296; IGI with Tyro3 PMID:19602523; IGI with Mertk PMID:19602523
- Dazap1: acts upstream of or within, IMP (occurs in testis) PMID:18669443 | involved in, IBA
- Rpl19: involved in, NAS PMID:36517592
- 4930447C04Rik: involved in, IMP PMID:27796301; IMP PMID:33508233; IBA
- Bcl2l1 (BCL2-like 1): acts upstream of or within, IGI with Bax PMID:10894153
- Styx: acts upstream of or within, IMP PMID:11842224
- Lrrc8a: involved in, IMP PMID:30135305
- Ccer1: involved in, IMP PMID:38081819
- Tbc1d21: involved in, IMP PMID:32976492
- Asz1 (ankyrin repeat, SAM and basic leucine zipper domain containing 1): involved in, IMP PMID:19730684
- Efcab9: involved in, IDA PMID:31056283; NAS PMID:34225353
- Ppp1cc: acts upstream of or within, IMP (occurs in spermatid; occurs in testis) PMID:9882500
- Ar: acts upstream of or within, IMP PMID:18403489; IMP PMID:19574395 | involved in, IBA; ISO; IEA
- Mfsd6l: acts upstream of or within, IMP PMID:38909778
- Spmip7: involved in, IMP PMID:29700843; IBA
- Nr5a2: involved in, IMP PMID:35192609
- Spink2: acts upstream of or within, IMP PMID:21705336
- Fhad1: acts upstream of or within, IMP PMID:38563001
- Tyro3: acts upstream of or within, IGI with Axl (occurs in seminiferous tubule) PMID:10227296; IGI with Mertk (occurs in seminiferous tubule) PMID:10227296 | involved in, IGI with Axl, Mertk PMID:10227296
- Rad23b: acts upstream of or within, IMP PMID:11809813
- Foxa3: involved in, IMP PMID:17488644
- Txndc8: involved in, IBA; IEA
- Capstert: involved in, IMP PMID:34998468
- Spata46: involved in, IMP PMID:27488028
- Lztfl1: acts upstream of or within, IMP (occurs in testis) PMID:34023333
- Tbpl1: acts upstream of or within, IDA PMID:11861477; TAS PMID:12062093
- Gamt (guanidinoacetate methyltransferase): acts upstream of or within, IMP PMID:15028668
- Majin: acts upstream of or within, IMP PMID:34326397
- Bcl6: acts upstream of or within, IMP PMID:11092811
- Spocd1: involved in, IMP PMID:32674113
- Dhx36: involved in, IDA PMID:25611385
- Ccno: acts upstream of or within, IMP PMID:30936178
- Arid4b (AT-rich interaction domain 4B): acts upstream of or within, IGI with Arid4a PMID:23487765
- Mir34c: acts upstream of or within, IGI with Mir34b PMID:24982181; IGI with Mir449a PMID:24982181; IGI with Mir449c PMID:24982181; IGI with Mir449b PMID:24982181
- Ccdc28a: acts upstream of or within, IMP PMID:38597936
- Aspm: acts upstream of or within, IMP PMID:20823249
- Ccin: involved in, IMP PMID:36546111; IEA; ISO
- Tnp1: acts upstream of or within, IMP PMID:10781074 | involved in, IEA
- Hmga2: acts upstream of or within, IMP (occurs in testis) PMID:12032866
- Fbxo24: acts upstream of or within, IMP PMID:38470475
- Tsks: involved in, IMP PMID:18533145; IBA
- Ct55: involved in, IMP PMID:36481789; ISO
- Sppl2c: involved in, IDA PMID:30733280
- Rpl10a: involved in, NAS PMID:36517592
- Piwil1: acts upstream of or within, IMP PMID:12062093 | involved in, IMP PMID:22121019; IDA PMID:23328397; EXP PMID:24787618; IMP PMID:28552346; 1 more
- Tmem203 (transmembrane protein 203): involved in, IMP PMID:25996873
- Spem1: acts upstream of or within, IMP PMID:17426145
- Acvr2a: acts upstream of or within, IGI with Fshb PMID:11459797
- Katnal1 (katanin p60 subunit A-like 1): acts upstream of or within, IMP PMID:22654668 | involved in, IEA
- Rad21l: acts upstream of or within, IMP PMID:21743440
- Vdac3: involved in, IMP PMID:35228556
- Ttll5: acts upstream of or within, IMP PMID:23558686
- Tmem232: involved in, IMP PMID:37371084
- Mael: acts upstream of or within, IMP PMID:18694567 | involved in, IBA
- Tdrp: acts upstream of or within, ISO PMID:20170638 | involved in, IEA; IBA
- Rpl7a (ribosomal protein L7A): involved in, NAS PMID:36517592
- Brme1: involved in, IMP PMID:32345962; IMP PMID:32460033; IMP PMID:32463460
- Rpl30: involved in, NAS PMID:36517592
- Zfx: acts upstream of or within, IMP PMID:9187153
- Atp1a4: acts upstream of or within, IMP PMID:21187400
- Rpl17: involved in, NAS PMID:36517592
- Ccdc34: involved in, IMP PMID:34348960; IEA; ISO
- Jam3: acts upstream of or within, IMP (occurs in testis) PMID:15372036
- Tbc1d20: acts upstream of or within, IMP PMID:14757819; IMP PMID:24239381
- Rad18 (RAD18 E3 ubiquitin protein ligase): acts upstream of or within, IMP PMID:19068231
- Sirt1 (sirtuin 1): acts upstream of or within, IMP PMID:12482959
- H1f9: acts upstream of or within, TAS (occurs in testis) PMID:18689890 | involved in, ISO
- Rplp2: involved in, NAS PMID:36517592
- Wt1: acts upstream of or within, IMP PMID:16418481
- Hsf5: involved in, IMP PMID:38684656
- Utp14b: acts upstream of or within, IMP PMID:15258580
- Mns1: involved in, IMP PMID:22396656
- Rad51c: acts upstream of or within, IMP PMID:17312021
- Mertk: acts upstream of or within, IGI with Tyro3 (occurs in seminiferous tubule) PMID:10227296; IGI with Axl (occurs in seminiferous tubule) PMID:10227296
- Tle6: involved in, IMP PMID:39512902
- Piwil2: involved in, IMP PMID:18381894; IMP PMID:22020280; IMP PMID:23706823; IBA; 1 more
- Catsper1: acts upstream of or within, IMP PMID:17478420 | involved in, NAS PMID:34225353; IBA
- 1700102P08Rik: involved in, IMP PMID:31930642
- Rpl15: involved in, NAS PMID:36517592
- Shisa6: involved in, IMP PMID:28196692
- Apob: acts upstream of or within, IMP PMID:8855280
- Dmrt1: acts upstream of or within, IMP PMID:17540358
- Sox17: acts upstream of or within, IDA PMID:8636240
- Prss43: acts upstream of or within, IDA PMID:23536369 | involved in, IBA
- Ccnyl1: acts upstream of or within, IMP PMID:26305884
- Catsper3: involved in, NAS PMID:34225353
- Fbxo47: involved in, IMP PMID:31724724; IMP PMID:35310947; IMP PMID:39244596
- Tex19.1: acts upstream of or within, IMP PMID:18802469; IMP PMID:21103378 | involved in, IMP PMID:28254886; IMP PMID:28708824; IBA
- Cntd1: acts upstream of or within, IMP PMID:24891606
- Iho1: involved in, IMP PMID:27723721
- Gpx4: acts upstream of or within, IDA PMID:11344099 | involved in, IMP PMID:25922076
- Hsf2: acts upstream of or within, IMP PMID:14994269
- Zscan21: involved in, IMP PMID:27492080
- Ssmem1: involved in, IMP PMID:32301969
- Spatc1l: acts upstream of or within, IMP PMID:30026308 | involved in, IBA
- Mei4: acts upstream of or within, IMP PMID:20551173 | involved in, IBA
- Catspere1: involved in, NAS PMID:34225353
- Rpl12: involved in, NAS PMID:36517592
- Fshr: acts upstream of or within, IMP PMID:14680821; IMP PMID:18403489; IMP PMID:9811848
- Brip1: acts upstream of or within, IMP PMID:26490168
- Ccdc183: acts upstream of or within, IMP PMID:37882665
- Pxt1: involved in, IEP PMID:18160785
- Rpl38: involved in, NAS PMID:36517592
- Rpl18: involved in, NAS PMID:36517592
- Odad3: acts upstream of or within, IMP (occurs in seminiferous tubule) PMID:31383820; IMP PMID:38920681
- Prdx4 (peroxiredoxin 4): acts upstream of or within, IMP PMID:19105792
- Lrrc46: involved in, IMP PMID:35955660
- Alkbh5: involved in, IMP PMID:23177736; IMP PMID:29279410
- Cyp26b1: acts upstream of or within, IMP PMID:16574820
- Catsperb: involved in, NAS PMID:34225353
- Rbm46: involved in, IMP PMID:36726756
- Mir34b: acts upstream of or within, IGI with Mir34c PMID:24982181; IGI with Mir449a PMID:24982181; IGI with Mir449c PMID:24982181; IGI with Mir449b PMID:24982181
- Npr2: involved in, IMP PMID:25012822
- Inpp5b: acts upstream of or within, IMP PMID:11784089
- Ccdc136: involved in, IMP PMID:27076447
- Rpl37a: involved in, NAS PMID:36517592
- Tdrd1: involved in, IMP PMID:17038506; IMP PMID:19465913; IBA
- Rpl28: involved in, NAS PMID:36517592
- Akap9 (A kinase anchor protein 9): acts upstream of or within, IMP (occurs in seminiferous tubule) PMID:23608191
- Siah1a: acts upstream of or within, IMP PMID:11884614
- Rpl9: involved in, NAS PMID:36517592
- Mcmdc2: acts upstream of or within, IMP PMID:27760146
- Cetn2 (centrin 2): involved in, IEP PMID:14581517
- Mov10l1: involved in, IMP PMID:20534472; IMP PMID:20547853; IMP PMID:23166510; IMP PMID:25762440; 2 more
- Rpl18a: involved in, NAS PMID:36517592
- Phc2: acts upstream of or within, IGI with Scmh1 PMID:17215307
- Spaca1: acts upstream of or within, IMP PMID:22949614
- Bcl2l11: acts upstream of or within, IGI with Bik (occurs in epididymal duct) PMID:16270031
- Catsper2: involved in, NAS PMID:34225353
- Rpl31: involved in, NAS PMID:36517592
- Dnaja1: acts upstream of or within, IMP PMID:15660130
- Rpl41 (ribosomal protein L41): involved in, NAS PMID:36517592
- Cylc2: acts upstream of or within, IMP PMID:38013430 | involved in, IMP PMID:38013430; ISO
- Sfmbt1: involved in, TAS PMID:23592795
- Ccdc146: acts upstream of or within, IGI with Cfap44, Cfap43, Armc2 PMID:35451961; IMP PMID:35451961; IMP PMID:39245651
- Cfap65: involved in, IMP PMID:34231842
- Bmp8b: acts upstream of or within, IMP PMID:8682296
- Dcaf17: acts upstream of or within, IMP PMID:29907856
- Mcidas: acts upstream of or within, IMP PMID:30936178
- Mir449c: acts upstream of or within, IGI with Mir34b PMID:24982181; IGI with Mir34c PMID:24982181; IGI with Mir449a PMID:24982181; IGI with Mir449b PMID:24982181
- Ercc1: acts upstream of or within, IMP (occurs in testis) PMID:12466203
- Hsf2bp: involved in, IMP PMID:30760716; IDA PMID:31242413; IMP PMID:32345962
- H1f1: acts upstream of or within, IGI with Smcp PMID:15051954
- Immp2l: acts upstream of or within, IMP PMID:18094351
- Cib4: acts upstream of or within, IMP PMID:32430498
- Slc25a31: involved in, IMP PMID:17681941; IMP PMID:19556438
- Slc19a2: involved in, IMP PMID:14567973; IMP PMID:14738878
- Hmgb2: acts upstream of or within, IMP (occurs in testis) PMID:11262228
- Rplp1: involved in, NAS PMID:36517592
- Slco6c1: involved in, NAS PMID:34225353
- Rara: acts upstream of or within, IMP PMID:8394014
- Fancf: acts upstream of or within, IMP PMID:21915857
- Kdm3a: acts upstream of or within, IMP PMID:17943087
- Tdrkh: involved in, IMP PMID:23714778; IBA
- Rpl36a: involved in, NAS PMID:36517592
- Rpl35: involved in, NAS PMID:36517592
- Cibar1: involved in, IMP PMID:38197861
- Gmnc: acts upstream of or within, IMP PMID:30936178
- Zdhhc5: involved in, IMP PMID:41182177
- Tmem119: involved in, IMP PMID:26207632
- Lamp1: acts upstream of or within, TAS (occurs in testis) PMID:18689890
- Bmal1: involved in, IMP PMID:22900038
- Poc1a: acts upstream of or within, IMP PMID:26496357
- Tdrd7: involved in, IMP PMID:21436445; IBA
- Pcyt1b: acts upstream of or within, IMP PMID:15143167
- Atat1: acts upstream of or within, IMP PMID:23748901
- Hoxa11: acts upstream of or within, IGI with Hoxa10 PMID:23760953; IGI with Hoxa9 PMID:23760953; IMP PMID:7789268
- AU040320: acts upstream of or within, IMP PMID:29991750
- Catsperq: involved in, NAS PMID:34225353
- Xrn2: involved in, IEP PMID:7885830; IEA
- Plekha1: acts upstream of or within, IMP PMID:19056881
- Ctsl: involved in, ISS
- Cep131: involved in, TAS PMID:9070930
- Ndc1: acts upstream of or within, IMP PMID:24045954
- Rpl8: involved in, NAS PMID:36517592
- Bcap31: involved in, IEP PMID:14581517
- Kash5: acts upstream of or within, IMP PMID:24062341
- Gja1: involved in, IMP PMID:17591950; ISO; IEA
- Armc2: acts upstream of or within, IGI with Cfap44, Cfap43, Ccdc146 PMID:35451961; IMP PMID:35451961

GO term: spermatogenesis
The developmental process by which male germ line stem cells self renew or give rise to successive cell types resulting in the development of a spermatozoa.
Identifier: GO:0007283
Synonyms: generation of spermatozoa
Parent terms: is a developmental process involved in reproduction; is a male gamete generation
Child terms with annotated genes: spermatogonial cell division (11); primary spermatocyte growth (1); male germ-line stem cell asymmetric division (4); spermatocyte division (2); spermatid differentiation (340); spermatid cytoplasm removal during spermiation of flagellated sperm (1)
